Compound: CCL11
Species: Homo sapiens
Database: DGIdb

Targets (4):
- CXCR3 (C-X-C motif chemokine receptor 3): inhibitor; GuideToPharmacology
- CCR3 (C-C motif chemokine receptor 3): agonist; GuideToPharmacology
- CCR5 (C-C motif chemokine receptor 5): agonist; GuideToPharmacology
- CCR2 (C-C motif chemokine receptor 2): agonist; GuideToPharmacology
